GeneRIF Biological Term Annotations
Organism: Homo sapiens
Source: Harmonizome
Statements describing functions of genes distilled from biomedical publications

## sglutathiolation
Genes: ATP2A2, GLRX, HRAS, VEGFA

## c2b
Genes: C2, FGF1, SYT1, UNC13D

## arg194trp
Genes: MLH1, PARP1, XRCC1, XRCC3

## meastasis
Genes: CD44, CDH1, EZR

## cap2
CAP, adenylate cyclase-associated protein, 2 (yeast). This gene was identified by its similarity to the gene for human adenylyl cyclase-associated protein. The function of the protein encoded by this gene is unknown. However, the protein appears to be able to interact with adenylyl cyclase-associated protein and actin. [provided by RefSeq, Jul 2008] (NCBI Entrez Gene Database, 10486)
Genes: CAP2, NCK2

## hladrbeta1
Genes: HLA-B, HLA-DPB1, HLA-DRB1

## cipa
Genes: NTRK1, PKLR

## cytb
Genes: MT-CO1, MT-CYB

## newest
Genes: COL27A1, CYGB, GHRL, LOC643387, SOX9

## ips1traf6
Genes: RIGI, TLR4, TRAFD1

## circumferences
Genes: LEPR, NPPA

## mirnabart
Genes: BBC3, TOMM22

## neuregulin1beta
Genes: NRG1, SSH1

## mhf1
Genes: CENPS, FANCM, STRA13

## sema4dplexinb1mediated
Genes: CXCL8, PLXNB1, RELA

## alphachimaerin
Genes: CDK5, CHN1

## tgfb1irs2foxo3a
Genes: CDH1, FOXO3, IRS2

## trx80
Genes: ADAM10, ADAM17, TXN

## rs4942254
Genes: CCDC122, LACC1, NOD2

## epsiloncleavages
Genes: APP, TMED10

## elongase
Genes: ELOVL1, ELOVL6

## jade1s
Genes: JADE1, KAT7

## copperatpases
Genes: ATP7A, ATP7B, CLU

## resorcinol
A benzenediol that is benzene dihydroxylated at positions 1 and 3. (Chemical Entities of Biological Interest Ontology, CHEBI_27810)
Genes: FAS, TP53

## caev
Genes: ATF1, CSF2, TNF

## cand1cul1roc1
Genes: CAND1, CUL1, DCUN1D1, NEDD8, RBX1, UBE2M

## pseudoexfoliative
Genes: EPO, GSTM1, GSTT1, LOXL1

## lkb1l
Genes: PRKCE, STK11

## amylotrophic
Genes: C9orf72, SOD1

## vegffoxo1dependent
Genes: FOXO1, HGF, VEGFA

